# ZNF189 (zinc finger protein 189)

Organism: Homo sapiens
Source: ChEA3 tissue library, osteoblast
Content: genes co-expressed with the factor in samples of this tissue

Co-expressed genes (300):
AGL DNAJB14 RALGAPB ZNF12 SCYL2 ZNF287 FAM91A1 FHIP2A NEMF PLEKHA8 ZNF449 CMTR2 FEM1B RNF146 CCNT2 RBM41 MAP4K5 AFF4 ZNF112 ZBTB11 EFR3A ZNF671 LMBR1 SENP6 SEL1L
SGMS2 GLS LATS1 ITSN2 AP4E1 YTHDC2 ZNF134 TBC1D19 NCKAP1 ZDHHC21 MYSM1 ZHX1 TASOR2 ATP11B SCAF11 TNKS2 DCAF17 VCAN CALD1 CPEB2 ZNF800 MFN1 EDEM3 ZNF354A HYCC2
ZNF197 TBCEL PHF20L1 EDIL3 DAAM1 KIAA0232 ITGAV ZNF45 GGNBP2 TRAPPC11 FBXO11 IDE GNAQ AKAP11 B3GALNT1 CILK1 GOLM2 MAN1A2 RNF19A NAA30 RIMKLB OR2C3 RAB3GAP1 RNF6 RP11-295P9.13
CAMSAP2 ZNF84 ANKRD13C AMMECR1L SLC35B3 CDC37L1 CGGBP1 WDR26 OGA ZNF614 FKTN VPS36 PDZD8 RNF11 KMT5B DIPK1A SPOPL BRD10 NAP1L3 SEC24B ARID4B ZMYND11 AP5M1 CAPN7 SPAST
ZNF641 PAFAH1B1 DNAJC10 ZNF491 ZNF655 RC3H2 BRAF GPBP1L1 ZKSCAN8 MON2 SPIN3 VPS54 SRPK2 ZFC3H1 HIVEP1 CCDC186 ZMYM6 SLC37A3 ZNF418 PTPN21 ZFP3 GON4L MAP9 MAP2K4 COG3
ZNF224 FBXL17 MTDH ZFP28 CLCC1 ETNK1 INPP4A MIA3 YTHDF3 ZNF81 SH3YL1 FAM13B USP38 LPGAT1 ZNF154 CLIC4 PARVA PTAR1 WWP1 ANKIB1 RAB3GAP2 STAM2 CSPP1 ABHD13 NF1
RBAK ZNF234 NIPBL MFAP3 TMEM168 DOP1A KLHL20 MPDZ SOS2 GPATCH2L ZNF18 BMPR2 ZNF615 TAB3 RPS6KC1 TMEM181 CMTM4 MED23 EOGT SEPTIN11 TM9SF3 KLHL9 FBXO3 TMEM267 TMEM117
ATF2 OTUD4 DSTNP1 ZFYVE16 SOS1 PIGN SS18 BPTF STK38 TARBP1 PEAK1 TRIM13 ZNF594 URI1 TRAPPC8 TRIM4 PIGK ZNF329 ZNF623 ZNF354C HEATR5A UBR2 CCSER2 TGFBR1 PPP2R5E
FNBP4 EXOG RMDN2 RCOR3 KIDINS220 RAB30 ZNF260 PPP4R2 PPM1A ZDHHC17 GORAB TMED10 TM9SF2 PDIK1L ITGA11 ATRN DPY19L3 NAPEPLD TMEM87A GLT8D1 ZNF10 LPP RIMOC1 DHX29 ATMIN
ARMCX5 BNIP2 CFAP97 ATR COG5 LIMA1 RGL4 PAXBP1 TMX3 KRIT1 EBLN2 UBR3 MINDY3 EXTL2 ZNF761 FBXO30 LRP6 DPP8 MEF2A ITFG1 ZNF420 FAN1 ZNF638 LMO7 ZNF559
MARCHF1 ZNF248 HERC2P10 ZNF181 PRKACB ETAA1 ZMYM5 PPM1B ADAM10 ZKSCAN1 MARCHF7 BTAF1 AKTIP LRRC37A16P TMEM167B RP11-632K20.7 ANKRD17 RSPRY1 EXD2 EVI5 DCAF10 LIG4 MED13 SLC9A6 ZNF439
RP11-113D6.10 FNDC3B RELCH WDR11 SLC66A3 KIF3A ZNF566 CASD1 UBXN4 ROR1 NSD3 ZNF140 ZXDB GPR135 RNF139 TTC13 VPS13A TLK1 BTN2A3P RAPH1 NUFIP2 RAB18 ZNF662 SGPP1 RNF103
